# regulation of bone development

Organism: Danio rerio
Source: Gene Ontology annotations
Aspect: biological process
Evidence codes: IEA electronic annotation; IMP mutant phenotype

Any process that modulates the frequency, rate or extent of bone development.

Genes annotated directly (7):
- asb15b (ankyrin repeat and SOCS box containing 15b): acts upstream of or within, IMP PMID:38754570
- dlx3b (distal-less homeobox 3b): acts upstream of or within, IMP PMID:32117623
- foxe1 (forkhead box E1): acts upstream of or within, IMP PMID:36994096
- kat2a (lysine acetyltransferase 2A): involved in, IMP PMID:30424580; IEA
- kat2b (lysine acetyltransferase 2B): involved in, IMP PMID:30424580; IEA
- nr6a1a (nuclear receptor subfamily 6, group A, member 1a): acts upstream of or within, IMP PMID:41733738
- stat3 (signal transducer and activator of transcription 3 (acute-phase response factor)): acts upstream of or within, IMP PMID:36659403

Further genes annotated to more specific terms (1):
tapt1b

Identifier: GO:1903010
Parent terms: is a regulation of multicellular organismal development
Regulates: regulates bone development
Child terms with annotated genes: positive regulation of bone development (1)
